Xrcc5 (X-ray repair complementing 5)
Mus musculus, TFLink, small-scale evidence

Targets (2):
- Apaf1 (apoptotic peptidase activating factor 1): inferred by curator [TRRUST]; PMID 29087512, 20966962
- Il2 (interleukin 2): inferred by curator [TRRUST]; PMID 17389650, 29087512
